Set: detection of mechanical stimulus involved in sensory perception of touch (GO:0050976)
Species: Caenorhabditis elegans
Database: WormEnrichr library Coexpression Predicted GO Biological Process 2018
Set type: genes predicted for the term from their co-expression with genes already linked to it

Genes (200):
snt-4, mec-3, dop-3, gcy-18, unc-8, kvs-1, kin-29, tbc-18, gcy-8, lgc-38, unc-103, cab-1, flp-9, cpna-5, unc-17, srd-28, Y57G11C.22, F09G8.5, cup-4, snn-1, egl-2, cho-1, npr-18, sra-12, acr-12,
lgc-4, cmk-1, cal-4, unc-14, twk-48, marc-5, lron-14, kcc-2, jnk-1, gcy-32, trp-1, tbc-16, acr-2, nmr-1, mec-12, egl-47, unc-36, cha-1, npr-28, lgc-57, gpa-3, tmc-1, tom-1, unc-30, mod-1,
unc-86, npr-3, unc-10, lgc-39, gbb-2, slo-2, unc-47, syd-1, unc-2, mec-1, mec-7, pde-1, aex-2, F10E7.9, deg-3, egl-23, daf-37, snt-7, ckr-2, amt-3, acy-1, capa-1, unc-4, unc-41, dop-2,
lim-4, mgl-3, exp-1, ncx-5, F26E4.3, unc-77, mec-10, sng-1, ida-1, twk-17, daf-38, unc-58, nlp-1, cdka-1, rab-37, rga-6, dyn-1, unc-25, eat-4, lgc-41, npr-16, ceh-23, ins-3, mec-9, glc-3,
egl-36, sol-1, snt-1, npr-27, mcp-1, lgc-12, tyra-3, tyra-2, tig-2, rab-3, mps-1, flp-1, ncx-4, gar-1, mec-17, cdkl-1, lgc-56, ser-2, dat-1, klu-1, mec-18, pde-4, unc-18, osm-5, lgc-26,
glr-5, irk-1, twk-29, kin-1, unc-13, unc-43, dop-1, cwp-5, mec-2, acr-23, ubc-17, lgc-46, npr-26, F43C9.2, madd-4, cpna-4, lgc-24, gnrr-4, plc-1, rgs-3, nlp-14, F21D12.3, snet-1, des-2, egl-21,
inpp-1, acy-2, gar-2, trk-1, cka-2, cat-1, unc-104, gly-12, tbc-8, ZK470.1, dop-5, lite-1, sem-4, sad-1, unc-9, glr-1, mec-4, che-12, odr-2, cle-1, unc-80, scd-2, pdfr-1, daf-7, unc-79,
qui-1, unc-122, ccb-1, abts-3, lgc-58, avr-14, lgc-36, twk-43, bug-1, tag-180, flp-12, gsa-1, srh-130, rbf-1, rimb-1, sbt-1, clip-1, aex-3, ser-7, ptl-1, ptp-3, nca-2, ift-139, flp-8, acr-14
